PNKP (Homo sapiens): relations recorded in MSigDB transcription factor motif sets

PNKP has its expression controlled by NF1; PAX4; SRF; TCF3; ZEB1.